Organism: Homo sapiens
Source: Alliance of Genome Resources disease annotations
Evidence codes: IAGP association of genotype and phenotype; IEA electronic annotation

Associated genes (2):
- NUP62 (nucleoporin 62): implicated, IAGP
- VAC14 (VAC14 component of PIKFYVE complex): implicated via orthology, IEA based on VAC14 (Sce) | implicated, IAGP

Disease: striatonigral degeneration
A sporadic neurodegenerative disease with onset in middle-age characterized clinically by Parkinsonian features (e.g., MUSCLE RIGIDITY; HYPOKINESIA; stooped posture) and HYPOTENSION. This condition is considered a clinical variant of MULTIPLE SYSTEM ATROPHY. Pathologic features include a prominent loss of neurons in the zona compacta of the SUBSTANTIA NIGRA and PUTAMEN. (From Adams et al., Principles of Neurology, 6th ed, p1075-6)
Identifier: DOID:4751
Synonyms: striatonigral atrophies; striatonigral atrophy; striatonigral degenerations
Parent terms: is a multiple system atrophy
